Disease: autosomal dominant nonsyndromic deafness 11
Species: Xenopus tropicalis
Database: Alliance of Genome Resources disease annotations
Description: An autosomal dominant nonsyndromic deafness that is characterized by postlingual onset in the first decade of life with a flat or gently downsloping audioprofiles and has material basis in mutation in the MYO7A gene on chromosome 11q13.
Identifier: DOID:0110543
Synonyms: autosomal dominant deafness 11; autosomal dominant nonsyndromic hearing loss 11; DFNA11
Parent terms: is a autosomal dominant nonsyndromic deafness
Evidence codes: IEA electronic annotation

Associated genes (1):
- myo7a (myosin 7a): implicated via orthology, IEA based on MYO7A (Hsa)
